MTRNR2L5
Homo sapiens, miEAA, miRTarBase mature

microRNAs (30):
hsa-miR-1193, hsa-miR-1224-3p, hsa-miR-1234-3p, hsa-miR-140-3p, hsa-miR-150-5p, hsa-miR-155-5p, hsa-miR-186-3p, hsa-miR-1909-3p, hsa-miR-1914-5p, hsa-miR-1976, hsa-miR-2392, hsa-miR-378a-5p, hsa-miR-4282, hsa-miR-4452, hsa-miR-4518, hsa-miR-498-5p, hsa-miR-5700, hsa-miR-6132, hsa-miR-640, hsa-miR-6722-3p, hsa-miR-6757-5p, hsa-miR-6778-3p, hsa-miR-6790-3p, hsa-miR-6793-3p, hsa-miR-6821-3p,
hsa-miR-6836-5p, hsa-miR-6843-3p, hsa-miR-6848-3p, hsa-miR-6889-3p, hsa-miR-7107-5p
